Granulomatous Slack Skin
Homo sapiens, Harmonizome dataset DisGeNET Gene-Disease Associations

Link: https://www.disgenet.org/browser/0/1/0/C0376407
Set type: disease
Association: gene-disease associations curated from genetic association studies
Measurement: genetic association by data aggregation from genome-wide association and other genetic association studies

Genes (21):
ARID1A, ATM, BAX, BRAF, CARD11, CD28, CDKN2A, CTCF, CTLA4, DNMT3A, FAS, IRF4, MCL1, NFKB2, PLCG1, PRKCQ, RHOA, STAT5B, TNFAIP3, TP53, ZEB1
